# pyridoxal phosphate binding

Organism: Nakaseomyces glabratus CBS 138
Source: Gene Ontology annotations
Aspect: molecular function
Evidence codes: IEA electronic annotation

Binding to pyridoxal 5' phosphate, 3-hydroxy-5-(hydroxymethyl)-2-methyl4-pyridine carboxaldehyde 5' phosphate, the biologically active form of vitamin B6.

Genes annotated directly: enables, IEA (28):
- ARG8 (acetylornithine transaminase)
- CAGL0G05071g
- STR3 (cystathionine beta-lyase STR3)
- CAGL0C01243g
- CAGL0D01892g
- CAGL0B00286g
- BNA3 (kynurenine--oxoglutarate transaminase)
- YEY2 (2-aminoadipate transaminase)
- CAGL0G00440g
- CAGL0M00550g
- SHM1 (glycine hydroxymethyltransferase SHM1)
- CAGL0K05665g
- ARO9 (aromatic-amino-acid:2-oxoglutarate transaminase)
- CYS3 (cystathionine gamma-lyase CYS3)
- CAGL0F04895g
- CAGL0D04026g
- CAGL0H02585g
- CAGL0J04554g
- MET15
- AAT1 (aspartate transaminase AAT1)
- CAGL0H01309g
- CAR2 (ornithine-oxo-acid transaminase)
- SHM2 (glycine hydroxymethyltransferase SHM2)
- HEM1 (5-aminolevulinate synthase)
- ILV1 (threonine ammonia-lyase ILV1)
- ARO8 (bifunctional 2-aminoadipate transaminase/aromatic-amino-acid:2-oxoglutarate transaminase)
- CAGL0I01276g
- THR4 (threonine synthase THR4)

Identifier: GO:0030170
Parent terms: is a anion binding; is a vitamin B6 binding
